# NEURODEVELOPMENTAL DISORDER WITH VISUAL DEFECTS AND BRAIN ANOMALIES

Organism: Homo sapiens
Source: Rat Genome Database disease ontology annotations
Evidence codes: IAGP association of genotype and phenotype

A disease characterized by global developmental delay with impaired intellectual development and speech delay, visual defects, and structural brain abnormalities.

Genes annotated directly (2):
- DDX23 (DEAD-box helicase 23): IAGP from ClinVar PMID:25741868
- HK1 (hexokinase 1): IAGP from ClinVar; IAGP from OMIM; IAGP from ClinVar PMID:11783948; 1 more

Identifier: DOID:9003818
Synonyms: NEDVIBA
Parent terms: is a eye disease; is a Neurodevelopmental Disorders
